Disease: diazoxide-resistant focal hyperinsulinism due to Kir6.2 deficiency
Species: Homo sapiens
Database: GenCC gene-disease validity submissions
Identifier: MONDO:0017188

Genes (1):
- KCNJ11 (potassium inwardly rectifying channel subfamily J member 11): supportive (autosomal recessive, Orphanet) PMID:21967988
